# Elevated expression in pons (brain region)

Organism: Homo sapiens
Source: Human Protein Atlas

Genes (96):
- HOXC6 (homeobox C6): (group enriched, 9.4 nTPM)
- TBX20 (T-box transcription factor 20): (group enriched, 9.0 nTPM)
- BCL2A1 (BCL2 related protein A1): (group enriched, 19.9 nTPM)
- PHOX2A (paired like homeobox 2A): (region enriched, 38.8 nTPM)
- IRX4 (iroquois homeobox 4): (group enriched, 2.7 nTPM)
- HMCN2 (hemicentin 2): (region enhanced, 9.2 nTPM)
- CXCL9 (C-X-C motif chemokine ligand 9): (group enriched, 3.2 nTPM)
- TRH (thyrotropin releasing hormone): (group enriched, 82.9 nTPM)
- LBX1 (ladybird homeobox 1): (group enriched, 6.0 nTPM)
- DBH (dopamine beta-hydroxylase): (region enriched, 513.3 nTPM)
- UTS2 (urotensin 2): (group enriched, 59.5 nTPM)
- LHX3 (LIM homeobox 3): (region enhanced, 2.1 nTPM)
- NXPH2 (neurexophilin 2): (group enriched, 27.8 nTPM)
- EVX2 (even-skipped homeobox 2): (region enhanced, 2.3 nTPM)
- IL17RE (interleukin 17 receptor E): (group enriched, 4.5 nTPM)
- FCGR3B (Fc gamma receptor IIIb): (group enriched, 4.2 nTPM)
- PCSK9 (proprotein convertase subtilisin/kexin type 9): (group enriched, 4.4 nTPM)
- TRBV20-1 (T cell receptor beta variable 20-1): (region enhanced, 3.5 nTPM)
- H2AC18 (H2A clustered histone 18): (group enriched, 23.6 nTPM)
- NTRK1 (neurotrophic receptor tyrosine kinase 1): (group enriched, 47.8 nTPM)
- TH (tyrosine hydroxylase): (group enriched, 573.7 nTPM)
- CALCA (calcitonin related polypeptide alpha): (region enhanced, 79.4 nTPM)
- POU4F2 (POU class 4 homeobox 2): (group enriched, 10.6 nTPM)
- GABRE (gamma-aminobutyric acid type A receptor subunit epsilon): (group enriched, 74.0 nTPM)
- IRX2 (iroquois homeobox 2): (region enhanced, 46.7 nTPM)
- TLX1 (T cell leukemia homeobox 1): (group enriched, 1.6 nTPM)
- EXD1 (exonuclease 3'-5' domain containing 1): (region enriched, 3.2 nTPM)
- MCEMP1 (mast cell expressed membrane protein 1): (group enriched, 2.8 nTPM)
- VSX2 (visual system homeobox 2): (group enriched, 3.5 nTPM)
- PMFBP1 (polyamine modulated factor 1 binding protein 1): (region enhanced, 30.1 nTPM)
- LOC128031836 (uncharacterized LOC128031836): (group enriched, 2.3 nTPM)
- SLC6A4 (solute carrier family 6 member 4): (group enriched, 183.3 nTPM)
- INSRR (insulin receptor related receptor): (region enhanced, 31.6 nTPM)
- PI3 (peptidase inhibitor 3): (group enriched, 14.5 nTPM)
- HOXA4 (homeobox A4): (group enriched, 34.7 nTPM)
- HOXA2 (homeobox A2): (group enriched, 6.5 nTPM)
- CST1 (cystatin SN): (region enhanced, 2.9 nTPM)
- HOXD3 (homeobox D3): (group enriched, 12.0 nTPM)
- SAA2 (serum amyloid A2): (group enriched, 17.8 nTPM)
- C1QL4 (complement C1q like 4): (region enriched, 16.3 nTPM)
- TPH2 (tryptophan hydroxylase 2): (group enriched, 271.3 nTPM)
- HOXD4 (homeobox D4): (group enriched, 11.2 nTPM)
- TINAG (tubulointerstitial nephritis antigen): (region enhanced, 4.0 nTPM)
- KRT18 (keratin 18): (group enriched, 63.2 nTPM)
- IGHV3-48 (immunoglobulin heavy variable 3-48): (group enriched, 1.5 nTPM)
- ENSG00000289768: (group enriched, 1.7 nTPM)
- TFAP2B (transcription factor AP-2 beta): (group enriched, 21.4 nTPM)
- SAA1 (serum amyloid A1): (group enriched, 8.3 nTPM)
- ARHGAP36 (Rho GTPase activating protein 36): (region enhanced, 310.7 nTPM)
- MSX2 (msh homeobox 2): (group enriched, 5.2 nTPM)
- DNAAF1 (dynein axonemal assembly factor 1): (group enriched, 6.6 nTPM)
- LOC128092246 (uncharacterized LOC128092246): (group enriched, 3.6 nTPM)
- SLC17A8 (solute carrier family 17 member 8): (group enriched, 14.1 nTPM)
- SLC6A5 (solute carrier family 6 member 5): (group enriched, 42.5 nTPM)
- MRGPRE (MAS related GPR family member E): (region enhanced, 58.2 nTPM)
- CYP26B1 (cytochrome P450 family 26 subfamily B member 1): (region enhanced, 111.3 nTPM)
- SLC6A2 (solute carrier family 6 member 2): (region enriched, 192.6 nTPM)
- FAM163A (family with sequence similarity 163 member A): (region enhanced, 44.3 nTPM)
- INS (insulin): (region enhanced, 1.5 nTPM)
- GSC2 (goosecoid homeobox 2): (group enriched, 2.5 nTPM)
- HOXA5 (homeobox A5): (group enriched, 22.5 nTPM)
- HOXC5 (homeobox C5): (group enriched, 7.6 nTPM)
- HOXA1 (homeobox A1): (group enriched, 1.1 nTPM)
- SIX2 (SIX homeobox 2): (region enhanced, 3.4 nTPM)
- TACR3 (tachykinin receptor 3): (region enhanced, 18.0 nTPM)
- SLC5A7 (solute carrier family 5 member 7): (region enhanced, 72.4 nTPM)
- DHRS2 (dehydrogenase/reductase 2): (group enriched, 3.2 nTPM)
- PRPH (peripherin): (group enriched, 105.4 nTPM)
- ST8SIA2 (ST8 alpha-N-acetyl-neuraminide alpha-2,8-sialyltransferase 2): (region enhanced, 18.5 nTPM)
- TRBV20OR9-2 (T cell receptor beta variable 20/OR9-2 (non-functional)): (region enhanced, 23.9 nTPM)
- HOXA3 (homeobox A3): (group enriched, 16.4 nTPM)
- DDC (dopa decarboxylase): (group enriched, 59.8 nTPM)
- SPX (spexin hormone): (region enhanced, 42.9 nTPM)
- PHOX2B (paired like homeobox 2B): (group enriched, 32.7 nTPM)
- ENSG00000282218: (group enriched, 1.3 nTPM)
- CXCL10 (C-X-C motif chemokine ligand 10): (region enhanced, 21.6 nTPM)
- SLC18A2 (solute carrier family 18 member A2): (group enriched, 150.4 nTPM)
- CRYBA2 (crystallin beta A2): (group enriched, 10.1 nTPM)
- DRGX (dorsal root ganglia homeobox): (group enriched, 22.2 nTPM)
- DUSP13B (dual specificity phosphatase 13B): (region enhanced, 3.2 nTPM)
- IGLV8-61 (immunoglobulin lambda variable 8-61): (group enriched, 1.3 nTPM)
- FEV (FEV transcription factor, ETS family member): (group enriched, 42.5 nTPM)
- HOXB4 (homeobox B4): (group enriched, 9.5 nTPM)
- H3C15 (H3 clustered histone 15): (group enriched, 2.2 nTPM)
- HOXA6 (homeobox A6): (group enriched, 5.3 nTPM)
- ENSG00000290315: (region enriched, 1.6 nTPM)
- HOXB2 (homeobox B2): (group enriched, 18.6 nTPM)
- NDST4 (N-deacetylase and N-sulfotransferase 4): (region enhanced, 19.9 nTPM)
- ADAMTS20 (ADAM metallopeptidase with thrombospondin type 1 motif 20): (group enriched, 6.7 nTPM)
- CASP5 (caspase 5): (group enriched, 2.3 nTPM)
- HOXC4 (homeobox C4): (region enhanced, 34.5 nTPM)
- HOXB3 (homeobox B3): (group enriched, 27.8 nTPM)
- GATA3 (GATA binding protein 3): (group enriched, 31.2 nTPM)
- IGHV1-69 (immunoglobulin heavy variable 1-69): (group enriched, 5.9 nTPM)
- AQP3 (aquaporin 3 (Gill blood group)): (region enhanced, 47.2 nTPM)
- BARHL1 (BarH like homeobox 1): (region enhanced, 72.5 nTPM)
